GO term: chromatin remodeling
Species: Homo sapiens
Database: Gene Ontology annotations
Description: A dynamic process of chromatin reorganization resulting in changes to chromatin structure. These changes allow DNA metabolic processes such as transcriptional regulation, DNA recombination, DNA repair, and DNA replication.
Identifier: GO:0006338
Synonyms: chromatin modeling; chromatin modelling; chromatin remodelling
Parent terms: is a chromatin organization
Child terms with annotated genes: nucleosome organization (93); epigenetic regulation of gene expression (360); R-loop processing (10); transcription elongation-coupled chromatin remodeling (16); DNA repair-dependent chromatin remodeling (27)
Aspect: biological process
Further genes annotated only to more specific terms: 390
Evidence codes: HDA high-throughput direct assay; IBA biological aspect of ancestor; IC inferred by curator; IDA direct assay; IEA electronic annotation; IMP mutant phenotype; ISS sequence or structural similarity; NAS non-traceable author statement; TAS traceable author statement

Genes annotated directly (158):
- BRCA1: involved in, TAS PMID:35351360
- TFPT: involved in, IDA PMID:21303910
- ACTB: involved in, NAS PMID:10078207; HDA PMID:16217013; NAS PMID:29374058
- INO80: involved in, IDA PMID:21303910; IEA; ISS; IBA
- CHD1 (chromodomain helicase DNA binding protein 1): involved in, IMP PMID:28866611; IEA
- TNP1: involved in, IDA PMID:12743712; IBA
- KAT2B: involved in, NAS PMID:10365964; IDA PMID:17707232; TAS PMID:8684459; IBA
- ACTR5: involved in, IDA PMID:21303910; IBA
- WAC: involved in, IMP PMID:21329877
- MTA2 (metastasis associated 1 family member 2): involved in, HDA PMID:16217013; IDA PMID:9790534; IEA
- ZNF827: involved in, IMP PMID:25150861; IBA
- CECR2: involved in, IDA PMID:15640247; IEA
- SMARCA1: involved in, IDA PMID:14609955; IDA PMID:15640247; IEA
- INO80E: involved in, IDA PMID:21303910; IEA; IBA
- KDM6A: involved in, ISS
- RUVBL1: involved in, NAS PMID:16634648; IDA PMID:21303910; IBA
- JMJD6: involved in, IDA PMID:17947579
- MYO1C: involved in, NAS PMID:12769854
- NFRKB: involved in, IDA PMID:21303910
- VPS72: involved in, NAS PMID:16634648; IBA
- RSF1: involved in, IDA PMID:9836642
- SMARCD1: involved in, NAS PMID:10078207; IDA PMID:11726552; IMP PMID:12917342; NAS PMID:29374058; 1 more
- PAK1: involved in, IDA PMID:23260667
- GATAD2A: involved in, IDA PMID:9790534; IBA
- COPRS: involved in, IDA PMID:18404153
- DEK (DEK proto-oncogene): involved in, NAS PMID:12769854; IBA
- MIER1: involved in, IDA PMID:12482978
- SLFN11 (schlafen family member 11): involved in, IDA PMID:29395061
- BARD1 (BRCA1 associated RING domain 1): involved in, TAS PMID:35351360
- CHRAC1: involved in, IDA PMID:10880450; NAS PMID:10880450; IBA
- PHF10 (PHD finger protein 10): involved in, NAS PMID:10078207
- PCGF6: involved in, IMP PMID:26151332
- HDAC2: involved in, HDA PMID:16217013; IC PMID:17827154; IDA PMID:9790534
- SKP1: involved in, IDA PMID:16943429
- ARID2: involved in, NAS PMID:10078207; IDA PMID:8895581
- RYBP: involved in, IDA PMID:16943429
- POLE3: involved in, IDA PMID:10880450
- SMARCB1: involved in, NAS PMID:10078207; IDA PMID:11726552; HDA PMID:16217013; IMP PMID:22368283; 3 more
- PBRM1: involved in, NAS PMID:10078207; TAS PMID:11078522; IEA; IBA
- BCL7A: involved in, NAS PMID:10078207; NAS PMID:29374058
- TOP1: involved in, IMP PMID:22904072
- PRMT5: involved in, IDA PMID:18404153
- H1-9P: involved in, NAS PMID:12920187
- ATRX: involved in, IMP PMID:10742099; NAS PMID:26340527; IMP PMID:27029610; IBA
- PRMT6 (protein arginine methyltransferase 6): involved in, IDA PMID:30420520; IBA
- DAXX: involved in, NAS PMID:26340527
- NIPBL: involved in, IDA PMID:18854353
- MSL1: involved in, IBA; IEA
- CHTOP: involved in, IMP PMID:25284789; IBA
- MYC: involved in, IDA PMID:21533051
- PCGF2 (polycomb group ring finger 2): involved in, IMP PMID:26151332
- ACTL6B: involved in, NAS PMID:10078207; IDA PMID:11726552; NAS PMID:29374058; IBA
- SMARCD2: involved in, NAS PMID:10078207; IDA PMID:11726552; HDA PMID:16217013; IDA PMID:8895581
- SETD4: involved in, ISS; IBA; IEA
- NPM2: involved in, IDA PMID:12714744; IBA
- TAF6L: involved in, TAS PMID:9674425
- KDM2B: involved in, IDA PMID:16943429; IBA
- SOX9: involved in, IDA PMID:20484372
- PAXIP1: involved in, IDA PMID:17178841
- SS18: involved in, NAS PMID:29374058
- ESR1: involved in, NAS PMID:12351687
- SATB2: involved in, IEA; IBA
- BRD7 (bromodomain containing 7): involved in, NAS PMID:10078207
- UBE2A: involved in, IMP PMID:11953320
- RBBP7: involved in, IDA PMID:14609955; IDA PMID:9790534; IBA
- MHRT: involved in, TAS PMID:31048766; ISS PMID:25119045
- YEATS4: involved in, NAS PMID:16634648; IBA
- SUV39H2 (SUV39H2 histone lysine methyltransferase): involved in, IDA PMID:10949293
- BAZ2B: involved in, TAS PMID:28801535
- PWWP2A: involved in, IMP PMID:30327463; ISS; IEA
- SMARCC1: involved in, IDA PMID:10078207; NAS PMID:10078207; IDA PMID:11018012; IDA PMID:11726552; 3 more
- BCL7C: involved in, NAS PMID:10078207; NAS PMID:29374058
- BRPF1: involved in, IMP PMID:27939640; IBA
- MTA1: involved in, IDA PMID:9790534; IEA
- INO80B: involved in, IDA PMID:21303910; IEA
- MYSM1: involved in, IMP PMID:17707232; IBA
- SF3B1: involved in, NAS PMID:12769854
- ZNF274: involved in, IMP PMID:27029610
- UCHL5: involved in, IDA PMID:21303910
- MYBBP1A: involved in, NAS PMID:12769854
- CHD8: involved in, IMP PMID:18378692; IEA; IBA
- BPTF: involved in, IDA PMID:14609955; IEA
- PHC1: involved in, IMP PMID:23418308
- SRCAP: involved in, NAS PMID:16634648; IBA
- BRD9: involved in, NAS PMID:29374058
- MBD2: involved in, HDA PMID:16217013; IDA PMID:16428440; IDA PMID:9790534
- PCGF1: involved in, IDA PMID:16943429; IMP PMID:26151332
- SUDS3: involved in, IDA PMID:21239494
- BAZ1A (bromodomain adjacent to zinc finger domain 1A): involved in, TAS PMID:10662543; IDA PMID:10880450; TAS PMID:27328812; IEA
- RING1: involved in, IDA PMID:16943429
- SMARCAD1: involved in, IMP PMID:22960744; IDA PMID:39424143
- TET1: involved in, IMP PMID:25284789
- ARID1A: involved in, NAS PMID:10078207; IDA PMID:11726552; IDA PMID:8895581; IEA
- HNRNPC: involved in, HDA PMID:16217013
- BAZ1B: involved in, NAS PMID:12769854; IMP PMID:15543136; TAS PMID:29021563; IEA; 1 more
- BRDT: involved in, ISS; IBA
- BICRAL: involved in, NAS PMID:29374058
- RBBP4: involved in, IDA PMID:14609955; HDA PMID:16217013; IDA PMID:9790534; IBA
- HDAC4: involved in, IDA PMID:18850004
- MTA3: involved in, IDA PMID:9790534; IEA
- SMARCD3: involved in, NAS PMID:10078207; IDA PMID:11726552; IC PMID:18816825; IDA PMID:8895581
- YY1: involved in, IDA PMID:21303910
- C6orf89: involved in, IDA PMID:23460338
- PADI4: involved in, ISS; IBA; IEA
- INO80D: involved in, IDA PMID:21303910
- VRK1 (VRK serine/threonine kinase 1): involved in, IMP PMID:37179361
- FOXP3: involved in, NAS PMID:16903909
- ZNHIT1: involved in, NAS PMID:16634648; IEA; ISS
- CBX3: involved in, NAS PMID:8663349
- DPF1: involved in, NAS PMID:10078207
- RUVBL2: involved in, NAS PMID:16634648; IDA PMID:21303910; IMP PMID:23637611; IBA
- DMAP1: involved in, NAS PMID:16634648; IEA
- KAT2A: involved in, TAS PMID:8552087; IBA
- ARID1B: involved in, NAS PMID:10078207; IEA
- EZH1: involved in, IEA; ISS PMID:19026781
- BCOR: involved in, IDA PMID:16943429
- BMI1: involved in, IMP PMID:26151332
- CHD1L: involved in, IDA PMID:19661379; IEA; IBA
- CHD4: involved in, HDA PMID:16217013; IDA PMID:9790534; IEA; IBA
- INO80C (INO80 complex subunit C): involved in, IDA PMID:21303910; IEA; IBA
- ZBTB1: involved in, IMP PMID:24657165
- SMARCE1: involved in, NAS PMID:10078207; IDA PMID:11726552; HDA PMID:16217013; IDA PMID:8895581
- BRD4: involved in, IDA PMID:23728299; IBA
- SMARCA5: involved in, IDA PMID:10880450; NAS PMID:12769854; IMP PMID:15543136; IDA (part of antiviral innate immune response) PMID:38114488; 3 more
- RNF2: involved in, IDA PMID:16943429
- SATB1: involved in, IEA; IBA
- ZBTB7A (zinc finger and BTB domain containing 7A): involved in, IMP PMID:26816381
- CHD3: involved in, IMP PMID:30397230; IDA PMID:9790534; IEA; IBA
- PML: involved in, IDA PMID:11259576
- ACTL6A: involved in, NAS PMID:10078207; IDA PMID:11726552; HDA PMID:16217013; NAS PMID:16634648; 6 more
- NUDT5: involved in, IDA PMID:27257257
- DPF3: involved in, NAS PMID:10078207
- MCRS1: involved in, IDA PMID:21303910
- BCL7B (BAF chromatin remodeling complex subunit BCL7B): involved in, NAS PMID:10078207; NAS PMID:29374058
- SMARCA4: involved in, NAS PMID:10078207; IDA PMID:10943845; IDA PMID:11726552; HDA PMID:16217013; 5 more
- BAZ2A: involved in, NAS PMID:11532953
- ACTR8: involved in, IDA PMID:21303910
- SIRT6: involved in, IDA PMID:23892288; IDA PMID:33067423; IDA PMID:37023208
- CHD5: involved in, IMP PMID:23948251; IEA; IBA
- SMARCC2: involved in, IDA PMID:10078207; NAS PMID:10078207; IDA PMID:11018012; IDA PMID:11726552; 2 more
- GATAD1: involved in, IDA PMID:20850016
- ERCC6 (ERCC excision repair 6, chromatin remodeling factor): involved in, NAS PMID:12769854
- ACTR6: involved in, NAS PMID:16634648; IBA
- RB1: involved in, TAS PMID:19149898
- REST: involved in, ISS
- PER2: involved in, ISS
- SMARCA2: involved in, NAS PMID:10078207; TAS PMID:17938176; NAS PMID:29374058; IEA
- MORC2: involved in, IDA PMID:23260667
- IWS1: involved in, IMP PMID:19141475
- MBD3: involved in, HDA PMID:16217013; IDA PMID:16428440; IDA PMID:9790534
- BICRA: involved in, NAS PMID:29374058
- GATAD2B: involved in, HDA PMID:16217013; IDA PMID:9790534; IBA
- DDX21: involved in, NAS PMID:12769854
- HDAC1 (histone deacetylase 1): involved in, HDA PMID:16217013; IC PMID:16762839; IC PMID:17827154; IDA PMID:9790534
- DPF2: involved in, NAS PMID:10078207
- NR5A2: involved in, IDA PMID:38409506
- HIRA: involved in, IEA; IBA
- PIH1D1: involved in, IMP PMID:22368283

Genes annotated directly: involved in, IBA (50):
BRD1, BRD2, BRD3, BRPF3, CARM1, CFDP1, CHD6, CHD7, HCFC1, HCFC2, HDGF, HDGFL1, HDGFL2, HMGB1, HMGB1P1, HMGB2, HMGB4, JADE1, JADE2, JADE3, JARID2, KDM2A, KDM4A, KDM4B, KDM4C,
KDM4D, KDM4E, KDM4F, KDM5A, KDM5B, KDM5C, KDM5D, KDM7A, MLLT10, MLLT6, NPM1, NPM3, PADI2, PHF2, PHF8, PRMT1, PRMT2, PRMT3, PRMT7, PRMT8, PRMT9, PSIP1, TADA2A, TADA2B, YEATS2

Genes annotated directly: involved in, ISS; IEA (7):
PWWP2B, SFPQ, FOXA1, KDM6B, FAM170A, CHEK1, PER1

Genes annotated directly: involved in, IEA (105):
FBL PRDM16 JMJD1C FBLL1 RAD23B ING3 SETD1B SETD5 USP36 TAF1L JAK2 ATR KMT2C CDK2 SIRT3 SETDB2 SETMAR NSD2 KDM3A PKM DCAF1 EYA2 RNF20 PRDM7 CDK1
USP49 PHF7 SETD6 KMT5C RPS6KA5 TBR1 PRKAA1 PAX6 PKN1 PRDM13 USP22 RPS6KA4 ATM NTMT1 NAA50 PRKCB NCOA3 NSD3 MECOM KAT14 TAF10 PRKACA SIRT4 HUWE1 HASPIN
SETBP1 NSD1 MAP3K7 PRDM8 SETD7 MIER2 KMT2B SMYD1 CREBBP CLOCK HDAC10 USP16 TP53BP1 BUB1 PRDM6 SIRT5 KDM8 MYD88 PRDM9 TGM2 KDM3B EZH2 NFKBIZ RSBN1 RAD23A
EYA1 KMT5B HIPK4 KDM1A ASH1L EOMES CHD2 RIOX1 UTY ING4 PRKAA2 AURKB PRKCA RIOX2 SMYD2 SIRT2 SMYD3 TAF1 EP300 MEAF6 DYRK1A SETD1A EYA3 HLTF PRDM2
NAA40 HR PRKDC TAF9 GTF3C4

Complexes and other annotated entities (97):
- MIER1 histone deacetylase complex, HDAC2 variant: involved in, IEA
- MBD2/NuRD nucleosome remodeling and deacetylase complex: involved in, IDA PMID:9790534
- Muscle cell-specific SWI/SNF ATP-dependent chromatin remodeling complex, ACTL6A-ARID1A-SMARCA4 variant: involved in, NAS PMID:10078207
- Nuclear histone-HAT1-associated multichaperone complex, ASF1A variant: involved in, IEA
- GBAF (SWI/SNF) ATP-dependent chromatin remodeling complex, ACTL6A-BICRAL-SMARCA4 variant: involved in, NAS PMID:29374058
- Brain-specific SWI/SNF ATP-dependent chromatin remodeling complex, ARID1B-SMARCA2 variant: involved in, NAS PMID:10078207
- SAGA complex, KAT2A variant: involved in, IEA
- SWI/SNF ATP-dependent chromatin remodeling complex, ACTL6B-ARID1B-SMARCA2 variant: involved in, NAS PMID:10078207
- HBO1-4.1 histone acetyltransferase complex: involved in, IEA
- GBAF (SWI/SNF) ATP-dependent chromatin remodeling complex, ACTL6A-BICRA-SMARCA2 variant: involved in, NAS PMID:29374058
- Brain-specific SWI/SNF ATP-dependent chromatin remodeling complex, ARID1B-SMARCA4 variant: involved in, NAS PMID:10078207
- Histone-lysine N-methyltransferase complex, KMT2A variant: involved in, IEA
- Neural progenitor-specific SWI/SNF ATP-dependent chromatin remodeling complex, ARID1A-SMARCA2 variant: involved in, NAS PMID:10078207
- CoREST transcriptional corepressor complex, RCOR3-HDAC1 variant: involved in, IEA
- Muscle cell-specific SWI/SNF ATP-dependent chromatin remodeling complex, ACTL6B-ARID1B-SMARCA2 variant: involved in, NAS PMID:10078207
- DAXX-ATRX histone H3-specific chaperone complex: involved in, NAS PMID:26340527
- MORF1 histone acetyltransferase complex: involved in, IEA
- Embryonic stem cell-specific SWI/SNF ATP-dependent chromatin remodeling complex: involved in, NAS PMID:10078207
- RSF complex: involved in, IDA PMID:9836642
- Histone-lysine N-methyltransferase complex, KMT2C variant: involved in, IEA
- NSL histone acetyltransferase complex: involved in, IEA
- GBAF (SWI/SNF) ATP-dependent chromatin remodeling complex, ACTL6B-BICRAL-SMARCA4 variant: involved in, NAS PMID:29374058
- HBO1-4.2 histone acetyltransferase complex: involved in, IEA
- Brain-specific SWI/SNF ATP-dependent chromatin remodeling complex, ARID1A-SMARCA2 variant: involved in, NAS PMID:10078207
- GBAF (SWI/SNF) ATP-dependent chromatin remodeling complex, ACTL6A-BICRA-SMARCA4 variant: involved in, NAS PMID:29374058
- SIN3B histone deacetylase complex: involved in, IEA
- HBO1-5.3 histone acetyltransferase complex: involved in, IEA
- sRNA (multiple genes): involved in, IEA
- TFTC histone acetylation complex: involved in, IEA
- sRNA (ENSG00000273966.1, ENSG00000278391.1): involved in, IEA
- Muscle cell-specific SWI/SNF ATP-dependent chromatin remodeling complex, ACTL6B-ARID1A-SMARCA4 variant: involved in, NAS PMID:10078207
- CERF chromatin remodelling complex, SMARCA1 variant: involved in, IDA PMID:15640247
- Muscle cell-specific SWI/SNF ATP-dependent chromatin remodeling complex, ACTL6A-ARID1B-SMARCA4 variant: involved in, NAS PMID:10078207
- Histone-lysine N-methyltransferase complex, KMT2B variant: involved in, IEA
- Neuron-specific SWI/SNF ATP-dependent chromatin remodeling complex, ARID1B-SMARCA2 variant: involved in, NAS PMID:10078207
- Histone-lysine N-methyltransferase complex, KMT2D variant: involved in, IEA
- B-WICH chromatin remodelling complex: involved in, NAS PMID:12769854
- Neural progenitor-specific SWI/SNF ATP-dependent chromatin remodeling complex, ARID1B-SMARCA4 variant: involved in, NAS PMID:10078207
- Neuron-specific SWI/SNF ATP-dependent chromatin remodeling complex, ARID1A-SMARCA2 variant: involved in, NAS PMID:10078207
- Neural progenitor-specific SWI/SNF ATP-dependent chromatin remodeling complex, ARID1B-SMARCA2 variant: involved in, NAS PMID:10078207
- sRNA (ENSG00000277572.1): involved in, IEA
- HBO1-5.2 histone acetyltransferase complex: involved in, IEA
- NuA4 histone acetyltransferase complex: involved in, IEA
- BRE1 E3 ubiquitin ligase complex: involved in, IEA
- INO80 chromatin remodeling complex: involved in, IDA PMID:21303910
- Piccolo NuA4 histone acetyltransferase complex: involved in, IEA
- PCAF histone acetylase complex: involved in, IEA
- General transcription factor complex TFIID, TAF4B variant: involved in, IEA
- GCN5-containing ATAC complex: involved in, IEA
- Muscle cell-specific SWI/SNF ATP-dependent chromatin remodeling complex, ACTL6B-ARID1A-SMARCA2 variant: involved in, NAS PMID:10078207
- NuRF chromatin remodeling complex: involved in, IDA PMID:14609955
- Muscle cell-specific SWI/SNF ATP-dependent chromatin remodeling complex, ACTL6A-ARID1A-SMARCA2 variant: involved in, NAS PMID:10078207
- HBO1-4.3 histone acetyltransferase complex: involved in, IEA
- SIN3A histone deacetylase complex: involved in, IEA
- GBAF (SWI/SNF) ATP-dependent chromatin remodeling complex, ACTL6B-BICRA-SMARCA2 variant: involved in, NAS PMID:29374058
- CoREST transcriptional corepressor complex, RCOR3-HDAC2 variant: involved in, IEA
- SIN3A histone deacetylase complex, ES cell-specific variant: involved in, IEA
- Muscle cell-specific SWI/SNF ATP-dependent chromatin remodeling complex, ACTL6A-ARID1B-SMARCA2 variant: involved in, NAS PMID:10078207
- CHRAC chromatin remodeling complex: involved in, IDA PMID:10880450
- Brain-specific SWI/SNF ATP-dependent chromatin remodeling complex, ARID1A-SMARCA4 variant: involved in, NAS PMID:10078207
- CoREST transcriptional corepressor complex, RCOR1-HDAC1 variant: involved in, IEA
- HEMK2 (HemK methyltransferase 2, ETF1 glutamine and histone H4 lysine)
- SWI/SNF ATP-dependent chromatin remodeling complex, ACTL6A-ARID1A-SMARCA4 variant: involved in, NAS PMID:10078207
- sRNA (ENSG00000276685.1): involved in, IEA
- MIER2 histone deacetylase complex, HDAC1 variant: involved in, IEA
- MSL histone acetyltransferase complex: involved in, IEA
- HBO1-5.1 histone acetyltransferase complex: involved in, IEA
- Histone-lysine N-methyltransferase complex, SET1A variant: involved in, IEA
- MBD3/NuRD nucleosome remodeling and deacetylase complex: involved in, IDA PMID:9790534
- Polybromo-associated SWI/SNF ATP-dependent chromatin remodeling complex, ACTL6A variant: involved in, NAS PMID:10078207
- SWI/SNF ATP-dependent chromatin remodeling complex, ACTL6A-ARID1B-SMARCA4 variant: involved in, NAS PMID:10078207
- SWI/SNF ATP-dependent chromatin remodeling complex, ACTL6B-ARID1B-SMARCA4 variant: involved in, NAS PMID:10078207
- sRNA (ENSG00000274293.1): involved in, IEA
- Cytoplasmic histone acetyltransferase type B, HAT1 complex: involved in, IEA
- CCAAT-binding factor complex: involved in, IEA
- SWI/SNF ATP-dependent chromatin remodeling complex, ACTL6B-ARID1A-SMARCA4 variant: involved in, NAS PMID:10078207
- SWI/SNF ATP-dependent chromatin remodeling complex, ACTL6B-ARID1A-SMARCA2 variant: involved in, NAS PMID:10078207
- General transcription factor complex TFIID: involved in, IEA
- MIER1 histone deacetylase complex, HDAC1 variant: involved in, IEA
- Neuron-specific SWI/SNF ATP-dependent chromatin remodeling complex, ARID1B-SMARCA4 variant: involved in, NAS PMID:10078207
- SWI/SNF ATP-dependent chromatin remodeling complex, ACTL6A-ARID1B-SMARCA2 variant: involved in, NAS PMID:10078207
- SWI/SNF ATP-dependent chromatin remodeling complex, ACTL6A-ARID1A-SMARCA2 variant: involved in, NAS PMID:10078207
- Nuclear histone-HAT1-associated multichaperone complex, ASF1B variant: involved in, IEA
- GBAF (SWI/SNF) ATP-dependent chromatin remodeling complex, ACTL6A-BICRAL-SMARCA2 variant: involved in, NAS PMID:29374058
- GBAF (SWI/SNF) ATP-dependent chromatin remodeling complex, ACTL6B-BICRAL-SMARCA2 variant: involved in, NAS PMID:29374058
- Muscle cell-specific SWI/SNF ATP-dependent chromatin remodeling complex, ACTL6B-ARID1B-SMARCA4 variant: involved in, NAS PMID:10078207
- SRCAP chromatin remodeling complex: involved in, NAS PMID:16634648
- Neural progenitor-specific SWI/SNF ATP-dependent chromatin remodeling complex, ARID1A-SMARCA4 variant: involved in, NAS PMID:10078207
- ACF chromatin remodeling complex: involved in, IEA
- Polybromo-associated SWI/SNF ATP-dependent chromatin remodeling complex, ACTL6B variant: involved in, NAS PMID:10078207
- Histone-lysine N-methyltransferase complex, SET1B variant: involved in, IEA
- MIER2 histone deacetylase complex, HDAC2 variant: involved in, IEA
- MiDAC histone deacetylase complex, HDAC1 variant: involved in, IEA
- Neuron-specific SWI/SNF ATP-dependent chromatin remodeling complex, ARID1A-SMARCA4 variant: involved in, NAS PMID:10078207
- MOZ1 histone acetyltransferase complex: involved in, IEA
- Cyclin A2-CDK2 complex: involved in, IEA
- GBAF (SWI/SNF) ATP-dependent chromatin remodeling complex, ACTL6B-BICRA-SMARCA4 variant: involved in, NAS PMID:29374058
